Organism: Homo sapiens
Source: DSigDB
Evidence: text mining of abstracts

Genes named with it (55):
- CASP3 (caspase 3): PMID 21478229, 22288611, 22382902, 20452068, 22436702, 20940012
- PCSK9 (proprotein convertase subtilisin/kexin type 9): PMID 22065156, 24422577, 21262787, 22112743, 23162007, 23083772
- ABCC2 (ATP binding cassette subfamily C member 2): PMID 22035568, 24410402, 24410402, 24909372, 24023367, 24023367
- CAD (carbamoyl-phosphate synthetase 2, aspartate transcarbamylase, and dihydroorotase): PMID 23409830, 19351576, 22364258, 20608995, 23944632, 20726676
- AGT (angiotensinogen): PMID 24333476, 21486274, 23888175, 21481872, 23259529, 22817606
- GYPE (glycophorin E (MNS blood group)): PMID 22749334, 22749334, 24878976, 20658680, 22321050
- PLA2G7 (phospholipase A2 group VII): PMID 20876499, 22419750, 22419750, 24401221, 23949918, 24415784
- MMP9 (matrix metallopeptidase 9): PMID 21620672, 21159570, 21159570, 24854110, 24529602, 21881526
- INS (insulin): PMID 24342797, 20195400, 21295363, 21499090, 21782402, 23678475
- CBL (Cbl proto-oncogene): PMID 24163149, 23174587, 23149826, 23107893, 21352079, 19956889
- CETP (cholesteryl ester transfer protein): PMID 22089718, 24452615, 20489031, 22272435, 22697388, 23118302
- PPARG (peroxisome proliferator activated receptor gamma): PMID 20236716, 23128666, 24854110, 21838869, 20399986, 20399986
- CYP2C8 (cytochrome P450 family 2 subfamily C member 8): PMID 21717139, 21717139, 23353843, 21630612, 24140730, 20178046
- IGLL1 (immunoglobulin lambda like polypeptide 1): PMID 24614628, 22484031, 22431864, 22191722, 21447733
- ACKR5 (atypical chemokine receptor 5): PMID 20332187, 22985912, 20121625, 23107893, 23107893, 21481872
- SLCO1A2 (solute carrier organic anion transporter family member 1A2): PMID 21508937, 23082789, 24628404, 21717139, 23401473, 23461378
- MMP2 (matrix metallopeptidase 2): PMID 23510472, 21620672, 23897788, 23897788, 24859779, 20015203
- F3 (coagulation factor III, tissue factor): PMID 20360535, 20360535, 24285296, 24253250, 22915623
- FTH1 (ferritin heavy chain 1): PMID 23162007, 23083772, 21069265, 20538126, 22331829, 22918601
- SLC10A1 (solute carrier family 10 member 1): PMID 21717139, 21341987, 21341987, 23881596, 23930675
- PITX1 (paired like homeodomain 1): PMID 19351576, 22484031, 22034049, 21547097, 20386760, 22886783
- CDT1 (chromatin licensing and DNA replication factor 1): PMID 23289909, 23303573, 23303573, 22982667, 22982667, 21351272
- BBS9 (Bardet-Biedl syndrome 9): PMID 21324753, 22718749, 23722358, 20922955, 23838368, 24366310
- PPIG (peptidylprolyl isomerase G): PMID 22468114, 24215190, 21342078, 24140730, 20178046, 23256625
- HBB (hemoglobin subunit beta): PMID 20147603, 22269152, 24627830, 24843669, 19297038, 22658255
- ATP8A2 (ATPase phospholipid transporting 8A2): PMID 20225991, 24410402, 23449857, 23647398, 20195400, 21499090
- VEGFA (vascular endothelial growth factor A): PMID 22732653, 22207243, 24854110, 24854110, 24995121, 23139358
- IL6 (interleukin 6): PMID 22555227, 22555227, 22505807, 21983163, 21983163, 24410968
- ALB (albumin): PMID 21918593, 23314557, 21670545, 21257003, 21915500, 21921413
- CYGB (cytoglobin): PMID 24156555, 21682551, 23353843, 20179258, 20178046, 22031626
- ICAM1 (intercellular adhesion molecule 1): PMID 23174587, 23174587, 22245985, 23139358, 23139358, 19956889
- ROCK1 (Rho associated coiled-coil containing protein kinase 1): PMID 22916066, 22289549, 22687786, 21609531, 22592772, 24334573
- PLXNA3 (plexin A3): PMID 20952767, 20583894, 22167570, 20048204, 20417447, 22507978
- MAPK3 (mitogen-activated protein kinase 3): PMID 21479102, 24333476, 21486274, 23888175, 24846270, 23386286
- SLCO2B1 (solute carrier organic anion transporter family member 2B1): PMID 23531488, 22081364, 24285294, 23881596, 21063102, 21710988
- HSD11B1 (hydroxysteroid 11-beta dehydrogenase 1): PMID 21387899, 24002795, 19965573, 20367801, 22831708, 22101878
- TNF (tumor necrosis factor): PMID 22916066, 22916066, 20588182, 20588182, 24410968, 22985912
- OPTN (optineurin): PMID 24858788, 22985912, 24467235, 22278047, 24518210, 24518210
- DIANPH: PMID 22386936, 21921413, 21833465, 20719975, 21881526, 20554645
- VCAM1 (vascular cell adhesion molecule 1): PMID 23174587, 23174587, 22245985, 21309005, 22985912, 22405819
- HLP (hyperkeratosis lenticularis perstans): PMID 22442638, 22288567, 21820929, 21623698, 24734312, 23256625
- ABCC3 (ATP binding cassette subfamily C member 3): PMID 24909372, 24909372, 19853032, 21447733, 19833843, 19940267
- LEP (leptin): PMID 23542580, 22658255, 21564441, 22956052, 24612843, 23434394
- CYP2B6 (cytochrome P450 family 2 subfamily B member 6): PMID 21384516, 22031626, 23570537, 20551241, 20551241
- PCNA (proliferating cell nuclear antigen): PMID 22916066, 23211302, 21609531, 22592772, 23888175, 23107893
- PNPLA3 (patatin like domain 3, 1-acylglycerol-3-phosphate O-acyltransferase): PMID 23678475, 21257003, 20608995, 22658255, 20018286, 21564441
- ABCG2 (ATP binding cassette subfamily G member 2 (JR blood group)): PMID 23289909, 21091277, 21884024, 21434975, 21434975, 23443754
- DECR1 (2,4-dienoyl-CoA reductase 1): PMID 23509822, 23022230, 21823057, 24434545, 20940012, 23648561
- TLR4 (toll like receptor 4): PMID 21899916, 21899916, 20580035, 20580035, 24467235
- ABCA1 (ATP binding cassette subfamily A member 1): PMID 22484332, 21762915, 21823057, 23434394, 20954800
- SLC7A1 (solute carrier family 7 member 1): PMID 20532641, 22439437, 19931334, 24014910, 23295058, 24959416
- BCL2 (BCL2 apoptosis regulator): PMID 20852871, 21443142, 22288611, 23258196, 23386286
- ISYNA1 (inositol-3-phosphate synthase 1): PMID 23262496, 22732653, 21443142, 23632378, 22201994, 21445535
- NFKBIL1 (NFKB inhibitor like 1): PMID 23297161, 24855184, 21884024, 21434975, 21882531, 23443754
- SERPINB2 (serpin family B member 2): PMID 23276528, 22405819, 21222064, 21222064, 19956889

Compound: Rosuvastatin
